Lobular Carcinoma In Situ Of Breast
Homo sapiens, Harmonizome dataset DisGeNET Gene-Disease Associations

Link: https://www.disgenet.org/browser/0/1/0/C0279563
Set type: disease
Association: gene-disease associations curated from genetic association studies
Measurement: genetic association by data aggregation from genome-wide association and other genetic association studies

Genes (37):
- ANXA6 (annexin A6)
- AP2B1 (adaptor related protein complex 2 subunit beta 1)
- BRCA1 (BRCA1 DNA repair associated)
- CBFB (core-binding factor subunit beta)
- CCL27 (C-C motif chemokine ligand 27)
- CCND1 (cyclin D1)
- CDH1 (cadherin 1)
- CKAP4 (cytoskeleton associated protein 4)
- CLDN4 (claudin 4)
- CLDN7 (claudin 7)
- CTCF (CCCTC-binding factor)
- CTNNB1 (catenin beta 1)
- DDX5 (DEAD-box helicase 5)
- DPEP1 (dipeptidase 1)
- ERBB2 (erb-b2 receptor tyrosine kinase 2)
- ESR1 (estrogen receptor 1)
- FGFR2 (fibroblast growth factor receptor 2)
- GATAD2B (GATA zinc finger domain containing 2B)
- HBG1 (hemoglobin subunit gamma 1)
- HBG2 (hemoglobin subunit gamma 2)
- KHDRBS1 (KH RNA binding domain containing, signal transduction associated 1)
- LGR6 (leucine rich repeat containing G protein-coupled receptor 6)
- LMNA (lamin A/C)
- MLH1 (mutL homolog 1)
- MMP9 (matrix metallopeptidase 9)
- MSH2 (mutS homolog 2)
- PGR (progesterone receptor)
- PIK3CA (phosphatidylinositol-4,5-bisphosphate 3-kinase catalytic subunit alpha)
- POLD3 (DNA polymerase delta 3, accessory subunit)
- PRLR (prolactin receptor)
- RET (ret proto-oncogene)
- RPE65 (retinoid isomerohydrolase RPE65)
- TFAP2B (transcription factor AP-2 beta)
- TP53 (tumor protein p53)
- TP63 (tumor protein p63)
- TWIST1 (twist family bHLH transcription factor 1)
- UVRAG (UV radiation resistance associated)
